# Type IV Pili iModulon

Organism: Acinetobacter baumannii AB5075
Source: iModulonDB, dataset precise139
Method: independent component analysis of an RNA expression compendium
Expression variance explained: 1.62%

Member genes:
- ABUW_0290: type IV pilus assembly protein PilM [Cell motility]
- comN (ABUW_0291): type 4 fimbrial biogenesis protein PilN [Cell motility]
- comO (ABUW_0292): pilus assembly protein, PilO [Cell motility]
- comL (ABUW_0293): pilus assembly protein, PilQ [Cell motility]
- comQ (ABUW_0294): fimbrial assembly protein PilQ [Intracellular trafficking, secretion, and vesicular transport]
- ABUW_0304: type IV pilin structural subunit [Cell motility]
- fimT (ABUW_0313): pilin protein FimT [Cell motility]
- pilV (ABUW_0314): type IV pilus modification protein PilV [Cell motility]
- pilW (ABUW_0315): pilus assembly protein PilW [Cell motility]
- pilX (ABUW_0316): pilus assembly protein PilX
- pilY (ABUW_0317): pilus assembly protein tip-associated adhesin PilY1 [Cell motility]
- comE (ABUW_0318): pilin like competence factor [Cell motility]
- ABUW_0382: hypothetical protein
- ABUW_0677: hypothetical protein [Function unknown]
- pilG (ABUW_0678): type IV pilus response regulator receiver protein PilG [Transcription]
- pilH (ABUW_0679): type IV pilus response regulator protein PilH [Transcription]
- pilI (ABUW_0680): type IV pilus signal transduction protein PilI [Cell motility]
- pilJ (ABUW_0681): type IV pilus methyl-accepting chemotaxis sensory transducer PilJ [Cell motility]
- pilL (ABUW_0682): type IV pilus hybrid sensor kinase/response regulator PilL [Signal transduction mechanisms]
- ABUW_0683: hypothetical protein
- ABUW_1351: type II secretion system protein E [Cell motility]
- ABUW_1645: transcriptional regulator, TetR family [Transcription]
- ABUW_2051: hypothetical protein
- ABUW_2052: fimbrial subunit [Cell motility]
- ABUW_2842: hypothetical protein [Signal transduction mechanisms]
- pilT (ABUW_3031): twitching mobility protein [Cell motility]
- pilU (ABUW_3032): twitching motility protein [Cell motility]
- ABUW_3453: hypothetical protein
- pilB (ABUW_3549): type IV-A pilus assembly ATPase PilB [Cell motility]
- pilC (ABUW_3550): pilin biogenesis protein [Intracellular trafficking, secretion, and vesicular transport]
- pilR (ABUW_3641): type 4 fimbriae expression regulatory protein PilR [Signal transduction mechanisms]
- dprA (ABUW_3723): DNA protecting protein DprA [Replication, recombination and repair]

Function: Manually annotated iModulon with genes associated with type IV pili 
Category: Virulence
